# discrete subaortic stenosis

Organism: Rattus norvegicus
Source: Rat Genome Database disease ontology annotations
Evidence codes: IMP mutant phenotype

A type of constriction that is caused by the presence of a fibrous ring (discrete type) below the AORTIC VALVE, anywhere between the aortic valve and the MITRAL VALVE. It is characterized by restricted outflow from the LEFT VENTRICLE into the AORTA.

Genes annotated directly (1):
- Fads2 (fatty acid desaturase 2): treatment, IMP PMID:24284026

Identifier: DOID:5804
Synonyms: discrete subaortic stenoses
Parent terms: is a subvalvular aortic stenosis
